Transcription factor: NAC083 (AT5G13180)
Species: Arabidopsis thaliana
Database: AGRIS AtRegNet

Unconfirmed direct targets, activated, PMID 25265867 (1):
VND7
